FAXDC2 (Homo sapiens): relations recorded in curated interaction databases

FAXDC2 interacts with AQP6 (IntAct/BioGRID) [PMID 32296183]; ARL13B (IntAct/BioGRID) [PMID 32296183]; CD79A (IntAct/BioGRID) [PMID 32296183]; CGRRF1 (IntAct/BioGRID) [PMID 32296183]; CLDN7 (IntAct/BioGRID) [PMID 32296183]; CREB3L1 (IntAct/BioGRID) [PMID 32296183]; CYB5R3 (IntAct/BioGRID) [PMID 32296183]; EBP (IntAct/BioGRID) [PMID 32296183]; ELOVL4 (IntAct/BioGRID) [PMID 32296183]; ERGIC3 (IntAct/BioGRID) [PMID 32296183]; FCER1G (BioGRID) [PMID 32296183]; FFAR2 (IntAct/BioGRID) [PMID 32296183]; FOXO1 (BioGRID) [PMID 36964488]; GOLT1A (IntAct/BioGRID) [PMID 32296183]; GPR152 (IntAct/BioGRID) [PMID 32296183]; GPX8 (IntAct/BioGRID) [PMID 32296183]; HNRNPH1 (BioGRID) [PMID 26760575]; HSD17B13 (IntAct/BioGRID) [PMID 32296183]; LMNA (BioGRID) [PMID 24623722]; MEOX2 (HPRD) [PMID 16189514]; MGST3 (IntAct/BioGRID) [PMID 32296183]; NEMP1 (IntAct/BioGRID) [PMID 32296183]; PANX1 (IntAct/BioGRID) [PMID 32296183]; PGRMC2 (IntAct/BioGRID) [PMID 32296183]; RETREG3 (IntAct/BioGRID) [PMID 32296183].
FAXDC2 interacts with SLC10A1 (IntAct/BioGRID) [PMID 32296183]; SLC10A6 (IntAct/BioGRID) [PMID 32296183]; SLC30A8 (IntAct/BioGRID) [PMID 32296183]; STOM (IntAct/BioGRID) [PMID 32296183]; STX4 (IntAct/BioGRID) [PMID 32296183]; TMEM106C (IntAct/BioGRID) [PMID 32296183]; TMEM139 (IntAct/BioGRID) [PMID 32296183]; TMEM31 (BioGRID) [PMID 32296183]; TMEM86B (IntAct/BioGRID) [PMID 32296183]; TMPRSS2 (IntAct/BioGRID) [PMID 32296183]; TMX2 (IntAct/BioGRID) [PMID 32296183]; VIRMA (BioGRID) [PMID 29507755].